Organism: Rattus norvegicus
Source: Rat Genome Database disease ontology annotations
Evidence codes: ISO sequence orthology

Genes annotated directly (1):
- Ewsr1 (EWS RNA-binding protein 1): ISO from ClinVar PMID:28492532

Disease: round cell sarcoma with EWSR1-non-ETS fusion
A small cell sarcoma that is characterized by the presence of EWSR1 or FUS fusions involving partners unrelated to the ETS gene family.
Identifier: DOID:0081406
Synonyms: Ewing-Like Sarcoma or Round Cell Sarcoma
Parent terms: is a small cell sarcoma
